Disease: Obesity due to pro-opiomelanocortin deficiency
Species: Homo sapiens
Database: Orphanet rare diseases and associated genes
Description: Pro-opiomelanocortin (POMC) deficiency is a form of monogenic obesity resulting in severe early-onset obesity, adrenal insufficiency, red hair and pale skin.
Identifier: ORPHA:71526
Parent terms: is a Obesity due to congenital leptin resistance

Associated genes (1):
- POMC (proopiomelanocortin): disease-causing germline mutation(s), PMID:24354022
